GO term: DNA ADP-ribosylation
Species: Canis lupus familiaris
Database: Gene Ontology annotations
Description: The covalent attachment of an ADP-ribosyl group to a residue in double-stranded DNA.
Identifier: GO:0030592
Parent terms: is a DNA modification
Aspect: biological process
Evidence codes: IEA electronic annotation

Genes annotated directly (2):
- PARP1 (poly(ADP-ribose) polymerase 1): involved in, IEA
- PARP3 (poly(ADP-ribose) polymerase family member 3): involved in, IEA
